Organism: Homo sapiens
Source: ChEA3 tissue library, prostate
Content: genes co-expressed with the factor in samples of this tissue

Co-expressed genes (300):
PDE3A, SGCD, PIK3C3, PARVA, DDHD2, LRCH1, HPSE2, ANKDD1A, RP11-665E10.5, DIXDC1, BST2, PDE8B, SLC5A12, PLCB1, DDR2, DLG2, FAXDC2, XAF1, PLEKHA5, IFI27, EML1, EMP2, TCF4, RHOJ, TPPP3,
N4BP2L1, GPALPP1, MEF2A, CTD-2521M24.13, TNFSF10, VSTM4, AOPEP, ZNF439, SH3PXD2A, PGR, ARGLU1, LHFPL6, PRKCH, ZNF224, WFDC1, SORBS1, SP100, IRAG1, MX2, PRKY, DAPL1, CARD8, PIEZO2, TSPYL3, ATM,
ITIH5, ZFP3, STARD9, GFRA1, SMARCA2, FBN1, PPP1R12B, LDB3, MYO9A, CEP112, RORA, IL16, MEIS1, SLC2A3, NRIP2, OR7E89P, RBFOX3, FRMD4A, RP1-127L4.10, CEP290, FPR3, FAT3, OFD1P9Y, DACT1, ZNF704,
EIF2AK2, CPED1, OFD1P10Y, PPP1R12BP1, SRGAP3, PREX2, ABCA8, ITGA1, PBX1, NHSL2, DNHD1, GSTM2, TPM1, PHLDB1, ZNF135, ITGA11, ITPRIPL2, ZEB1, ZNF626, PRDM5, STON1, CNTN1, SLCO1C1, NTRK3, MSRB3,
FILIP1L, MTMR10, ENTPD1, NSD3, SECISBP2, PRKCB, ZNF333, NID1, MYH11, UQCC1, TRIM13, UACA, CEP95, HSH2D, RP11-437B10.1, ZNF136, SVIL, PLPP3, EEF2K, KLF12, CEP126, LAMA4, RYR3, NOX1, RP11-80F22.8,
AC007322.7, CGNL1, LRRK2, ACSS3, RCBTB2, RBM26, GARNL3, SYNE1, KCNMB1, CCDC8, WDR13, SLC8A1, PBX3, NDE1, DMD, PCSK7, CRYBA4, ANKS3, A2M, BIVM, AC009947.2, TACC1, MAGI2, CACNA1C, CRTC3,
N4BP2L2, SYT15, NLRP1, RP11-665E10.1, ACACB, MYLK, CCND2, WNT2B, RRN3P1, RIN2, IGSF6, GNAQ, FRA10AC1, TUT7, RBMY2AP, CYBRD1, ZEB2, RUNX1T1, CCP110, FMNL3, LUC7L, DDX60L, FLI1, XKRYP4, XKRYP5,
MAML2, ARIH1, KATNAL2, PLD6, AMOTL1, ARHGEF6, ANKRD36, HIC1, PXMP4, DENND2B, DCLK1, RBMS3, F5, PDZRN4, PTPRB, GLI1, ACOT11, TSPY12P, PHF11, TIMP3, ZNF440, USP9YP19, JAM3, AMN1, ABCA9,
CEP68, WSCD2, PDE5A, ABCA5, ATF7IP, LARGE1, HERC1, RFTN1P1, DET1, NFASC, CSRP1, TRIM22, ADCY4, TTC23, QPRT, HACE1, WDFY2, WTIP, KLHDC1, PALMD, ADGRF5, MMP2, RILPL1, IRAK1BP1, LPAR6,
TGFBR3, CLEC2D, MXRA5, UPF3A, IFFO1, OLR1, RP11-427G18.1, FNTA, GALNT16, MACF1, SYNPO2, TGFB1I1, DLC1, ACAP1, SLF2, IKBKB, GPRASP1, CSPG4P12, AC016694.2, CPQ, TMEM106A, ETV4, PEAK1, ERC1, AC073333.1,
DGLUCY, CRISPLD2, YBX3, APOL6, KLF8, HHIPL1, RBMY2HP, JAM2, TRBV21OR9-2, GOLGA8N, BCO2, NLRC3, CDY14P, CDY23P, AKAP13, JHY, UGGT2, PLPP5, ABCA6, KIAA1755, POU6F1, ITGA7, HERC2P9, IGF1, ITGA8,
TRANK1, ZNF10, FBXL20, TDRD3, CCDC80, ANKS1B, PDE6A, SPEF2, POC1B, ARHGEF40, DDX60, KCNC4, ANK2, ELMO1, BNC2, SORBS2, LDLRAD4, ZNF594, RP11-226E21.4, APOL3, TMTC1, MCC, CRLF3, PLA2G4C, ANKRD12

Transcription factor: DZIP1 (DAZ interacting zinc finger protein 1)
